Somatic cell, Cauda epididymis
Mus musculus, CellMarker 2.0

Cell Ontology: CL:0002371
Papers: Activation of Toll-like receptor 7/8 encoded by the X chromosome alters sperm motility and provides a novel simple technology for sexing sperm. PLoS biology 2019 (PMID 31408454)
Tissue: Cauda epididymis
Condition: normal

Marker genes (2):
- Hoxa1 (homeobox A1): experiment (PMID 31408454)
- Hoxb1 (homeobox B1): experiment (PMID 31408454)
